Organism: Candidozyma auris
Source: Gene Ontology annotations
Aspect: molecular function
Evidence codes: IEA electronic annotation

Genes annotated directly (1):
- CJI97_003568: enables, IEA

GO term: ribonuclease P activity
Catalysis of the endonucleolytic cleavage of RNA, removing 5' extra nucleotides from tRNA precursor.
Identifier: GO:0004526
Synonyms: RNase P; tRNA 5' leader endonuclease activity
Parent terms: is a tRNA-specific ribonuclease activity; is a RNA endonuclease activity producing 5'-phosphomonoesters, hydrolytic mechanism
